phospholipase C-inhibiting G protein-coupled receptor signaling pathway
Caenorhabditis elegans, Gene Ontology annotations

A G protein-coupled receptor signaling pathway which proceeds with inhibition of phospholipase C (PLC) activity and a subsequent decrease in the levels of cellular inositol trisphosphate (IP3) and diacylglycerol (DAG).

Identifier: GO:0030845
Synonyms: G-protein-coupled inhibitory pathway of phospholipase C; GPCR signaling pathway coupled to inhibition of phospholipase C activity; GPCR signaling pathway via inhibition of PLC; phospholipase C-inhibiting G-protein coupled receptor signaling pathway; PLC-inhibiting GPCR signaling pathway
Parent terms: is a G protein-coupled receptor signaling pathway
Aspect: biological process
Evidence codes: IDA direct assay

Genes annotated directly (1):
- eat-16 (RGS domain-containing protein;Regulator of G-protein signaling 7): involved in, IDA PMID:10421631
